ganglioside metabolic process
Gallus gallus, Gene Ontology annotations

The chemical reactions and pathways involving ceramide oligosaccharides carrying in addition to other sugar residues, one or more sialic acid residues.

Identifier: GO:0001573
Synonyms: ganglioside metabolism
Parent terms: is a ceramide metabolic process; is a glycosphingolipid metabolic process
Child terms with annotated genes: ganglioside biosynthetic process (8); ganglioside catabolic process (7)
Aspect: biological process
Evidence codes: IEA electronic annotation

Genes annotated directly (1):
- CLN6 (ceroid-lipofuscinosis, neuronal 6, late infantile, variant): involved in, IEA

Further genes annotated to more specific terms (15):
B4GALT5, B4GALT6, GLB1, GM2A, HEXA, HEXB, NEU2, NEU3, NEU4, ST3GAL2, ST3GAL3, ST6GALNAC4, ST6GALNAC5, ST6GALNAC6, ST8SIA6
